GO term: intra-Golgi vesicle-mediated transport
Species: Candida parapsilosis CDC317
Database: Gene Ontology annotations
Description: The directed movement of substances within the Golgi, mediated by small transport vesicles. These either fuse with the cis-Golgi or with each other to form the membrane stacks known as the cis-Golgi reticulum (network).
Identifier: GO:0006891
Synonyms: intra-Golgi transport
Parent terms: is a Golgi vesicle transport
Aspect: biological process
Evidence codes: IEA electronic annotation

Genes annotated directly (1):
- CPAR2_211220 (uncharacterized protein): acts upstream of or within, IEA
